# tetrapyrrole metabolic process

Organism: Aspergillus nidulans FGSC A4
Source: Gene Ontology annotations
Aspect: biological process
Evidence codes: IEA electronic annotation

The chemical reactions and pathways involving tetrapyrroles, natural pigments containing four pyrrole rings joined by one-carbon units linking position 2 of one pyrrole ring to position 5 of the next.

Genes annotated directly (1):
- ANIA_08959 (TspO/MBR family protein): involved in, IEA

Further genes annotated to more specific terms (12):
- ANIA_07752 (ferrochelatase HEM15)
- ANIA_06710 (bifunctional precorrin-2 dehydrogenase/sirohydrochlorin ferrochelatase MET8)
- ANIA_10455 (uroporphyrinogen-III synthase HEM4)
- ANIA_02733 (uroporphyrinogen decarboxylase HEM12)
- cox15 (cytochrome c oxidase assembly protein cox15)
- cox10 (protoheme IX farnesyltransferase)
- ANIA_04774 (uroporphyrinogen-III C-methyltransferase)
- ANIA_01403 (porphobilinogen synthase HEM2)
- hem13 (coproporphyrinogen oxidase)
- hemA (5-aminolevulinic acid synthase HemA)
- ANIA_00121 (hydroxymethylbilane synthase hemC)
- hem14 (oxygen-dependent protoporphyrinogen oxidase)

Identifier: GO:0033013
Synonyms: tetrapyrrole metabolism
Parent terms: is a metabolic process
Child terms with annotated genes: porphyrin-containing compound metabolic process (12); tetrapyrrole biosynthetic process (12)
